# immunodeficiency 115

Organism: Homo sapiens
Source: Alliance of Genome Resources disease annotations
Evidence codes: IAGP association of genotype and phenotype

A primary immunodeficiency disease that is characterized by the onset of symptoms of immune dysregulation in early infancy and that has material basis in homozygous or compound heterozygous mutation in the RNF31 gene on chromosome 14q11.

Associated genes (1):
- RNF31 (ring finger protein 31): implicated, IAGP

Identifier: DOID:0061081
Synonyms: IMD115; immunodeficiency 115 with autoinflammation
Parent terms: is a autosomal recessive disease; is a Hereditary Autoinflammatory Diseases
